Organism: Homo sapiens
Source: Enrichr library DisGeNET
Set type: genes associated with a disease
Resource: https://www.disgenet.org

Genes (54):
WWOX, LY6E, CACNA1G, ATXN3, RAI1, TRPC3, TGM6, UBE2K, ATXN1L, PLA2G1B, SYT14, ATXN7, GRM1, RBM17, CIT, RGS8, NOP56, JPH3, PRKN, SCYL1, ELOVL5, VWA3B, MME, YWHAZ, TRPV4,
RUBCN, UBA5, ANO10, LHCGR, CIC, SNX14, REM1, CCDC88C, TARDBP, SLC18A2, FOXC1, TBP, TTBK2, SLC6A3, PRKCG, TDP2, PPP2R2B, CACNA1A, CWF19L1, ATXN1, PLB1, TSHZ1, UBE2S, AFG3L2, ATXN2,
GRID2, GFI1, STUB1, SPTBN2

Set: Spinocerebellar Ataxia Type 2
